Organism: Drosophila melanogaster
Source: TFLink, small- and large-scale evidence

Targets (147):
Tango5, Rexo5, Sara, pzg, CG30394, CG31140-RC, so, Pp1-87B, apt, Optix, nsl1, wg, Hsp70Ba, CG7326, Hsp27, RpS19a, ph-p, CG12863, Oli, wcy, CHES-1-like-RB, opa, Asx, Sox102F, prd,
Rtnl1, E5, CG15599-RA, PI31, ey, erm, apt-RB, Vsx2, mri, disco-r, Xrp1, pnt, rdgA, Rph, rudhira, scro, Ubqn, Hsc70-4, exex, Scr, CG32782-RC, CG17600, Cpsf160, ADD1, trbl,
Tlk, H15, Nprl3, Cul5, tai, noc, CG31729, 14-3-3zeta, CG32767-RB, eyg-RA, slp1, CG4970, robo-RB, lawc, Oatp58Dc, HGTX, ems, Sox21b, Nnf1a, robo1, CG32767, Rtnl1-RD, Ptx1, CHES-1-like, shn-RC,
pnr, CG16717, eyg, CG6891, Git, Elp2, CG31140, dnc, CG15599, mid, CG31688, oc, CG14929-RA, wapl, shn, Ip6k, Bicra, CLIP-190, tlk-RC, NANS, NK7.1, CG12863-RA, D, CrebB, caup,
zpg, CG2909, stumps, CG12974, B-H2, Der-1, lab, HDAC6-RB, aru-RA, CG9114, HDAC6, gsb, trh, ph-d, Lim1, tai-RA, Imp, larp, btd, Gbeta13F, CG12862, psq, CG45092, ph-d-RB, Doc3,
eIF4E1, chk, aru, lms, Clamp, Hnf4, CG11873-RA, Sp1, cib, bi, toy, Shrm, Mvl, CG4949, D2hgdh, fne, mab-21, CHES-1-like-RA, cas, pes, htl, Vsx1

Transcription factor: Dsp1 (Dorsal switch protein 1)
